Pharomachrus antisianus: curated Gene Ontology annotations
Source: UniProt-GOA
Evidence codes: ISS sequence or structural similarity

mitochondrial inner membrane (cellular component, GO:0005743)
- MT-CYB (Cytochrome b): located in, ISS
